snoRNA guided rRNA pseudouridine synthesis
Sus scrofa, Gene Ontology annotations

The intramolecular conversion of uridine to pseudouridine in an rRNA molecule during ribosome biogenesis using a snoRNA guide that targets the position of pseudouridylation.

Identifier: GO:0000454
Parent terms: is a rRNA pseudouridine synthesis
Aspect: biological process
Evidence codes: IBA biological aspect of ancestor

Genes annotated directly (1):
- GAR1 (GAR1 ribonucleoprotein): involved in, IBA
